GO term: iron ion transmembrane transport
Species: Nakaseomyces glabratus CBS 138
Database: Gene Ontology annotations
Description: A process in which an iron ion is transported from one side of a membrane to the other by means of some agent such as a transporter or pore.
Identifier: GO:0034755
Synonyms: iron ion membrane transport; transmembrane iron transport
Parent terms: is a iron ion transport; is a monoatomic cation transmembrane transport
Child terms with annotated genes: iron ion import across plasma membrane (2)
Aspect: biological process
Evidence codes: IEA electronic annotation; IMP mutant phenotype

Genes annotated directly (4):
- FTH1 (Fth1p): acts upstream of or within, IEA
- FTR1 (high-affinity iron permease FTR1): acts upstream of or within, IMP PMID:37490387
- PIL1 (lipid-binding protein PIL1): acts upstream of or within, IMP PMID:37490387
- VPS34 (phosphatidylinositol 3-kinase VPS34): acts upstream of or within, IMP PMID:37490387

Further genes annotated to more specific terms (1):
- FRE6
